Organism: Homo sapiens
Source: Harmonizome dataset HPO Gene-Disease Associations
Set type: phenotype
Association: gene-phenotype associations by mapping disease genes to disease phenotypes
Measurement: association by data aggregation

Genes (37):
- ATP1A3 (ATPase Na+/K+ transporting subunit alpha 3)
- ATP6AP2 (ATPase H+ transporting accessory protein 2)
- ATXN2 (ataxin 2)
- ATXN3 (ataxin 3)
- COASY (Coenzyme A synthase)
- CSF1R (colony stimulating factor 1 receptor)
- DCTN1 (dynactin subunit 1)
- DNAJC6 (DnaJ heat shock protein family (Hsp40) member C6)
- EARS2 (glutamyl-tRNA synthetase 2, mitochondrial)
- EIF4G1 (eukaryotic translation initiation factor 4 gamma 1)
- FBXO7 (F-box protein 7)
- FMR1 (fragile X messenger ribonucleoprotein 1)
- FTL (ferritin light chain)
- GIGYF2 (GRB10 interacting GYF protein 2)
- HTRA2 (HtrA serine peptidase 2)
- HTT (huntingtin)
- JPH3 (junctophilin 3)
- LRRK2 (leucine rich repeat kinase 2)
- MAPT (microtubule associated protein tau)
- PANK2 (pantothenate kinase 2)
- PARK7 (Parkinsonism associated deglycase)
- PDE8B (phosphodiesterase 8B)
- PINK1 (PTEN induced kinase 1)
- PLA2G6 (phospholipase A2 group VI)
- POLG (DNA polymerase gamma, catalytic subunit)
- PRKN (parkin RBR E3 ubiquitin protein ligase)
- PRKRA (protein activator of interferon induced protein kinase EIF2AK2)
- PRNP (prion protein (Kanno blood group))
- PTS (6-pyruvoyltetrahydropterin synthase)
- SLC20A2 (solute carrier family 20 member 2)
- SLC30A10 (solute carrier family 30 member 10)
- SLC6A3 (solute carrier family 6 member 3)
- SYNJ1 (synaptojanin 1)
- TBP (TATA-box binding protein)
- TTC19 (tetratricopeptide repeat domain 19)
- VPS35 (VPS35 retromer complex component)
- WDR45 (WD repeat domain 45)

Set: bradykinesia
Bradykinesia literally means slow movement, and is used clinically to denote a slowness in the execution of movement (in contrast to hypokinesia, which is used to refer to slowness in the initiation of movement). (Human Phenotype Ontology, HP_0002067)
Link: http://compbio.charite.de/hpoweb/showterm?id=HP:0002067
